# Benign neoplasm of bladder

Organism: Homo sapiens
Source: DisGeNET, curated associations
Class: Neoplastic Process

Associated genes (15):
- ATM (ATM serine/threonine kinase): score 0.30; CGI; 0 papers
- ERBB3 (erb-b2 receptor tyrosine kinase 3): score 0.30; CGI; 0 papers
- ERCC2 (ERCC excision repair 2, TFIIH core complex helicase subunit): score 0.30; CGI; 0 papers
- FANCC (FA complementation group C): score 0.30; CGI; 0 papers
- FGFR3 (fibroblast growth factor receptor 3): score 0.30; CGI; 0 papers
- MTOR (mechanistic target of rapamycin kinase): score 0.30; CGI; 0 papers
- HRAS (HRas proto-oncogene, GTPase): score 0.30; CGI; 0 papers
- MDM4 (MDM4 regulator of p53): score 0.30; CGI; 0 papers
- NOTCH1 (notch receptor 1): score 0.30; CGI; 0 papers
- NOTCH2 (notch receptor 2): score 0.30; CGI; 0 papers
- RB1 (RB transcriptional corepressor 1): score 0.30; CGI; 0 papers
- TSC1 (TSC complex subunit 1): score 0.30; CGI; 0 papers
- KDM6A (lysine demethylase 6A): score 0.30; CGI; 0 papers
- STAG2 (STAG2 cohesin complex component): score 0.30; CGI; 0 papers
- TBL1XR1 (TBL1X/Y related 1): score 0.30; CGI; 0 papers

UMLS: C0154017
